Transcription factor: Crx (cone-rod homeobox)
Organism: Mus musculus
Source: TFLink, small- and large-scale evidence

Targets (1866):
1810024B03Rik, 3300002I08Rik, 4930558K02Rik, 9430015G10Rik, A730061H03Rik, A930003A15Rik, A930004D18Rik, AA474408, Aak1, Aasdhppt, Abca17, Abca3, Abca4, Abcb4, Abcc10, Abce1, Abcf2, Abcg4, Abhd11, Abhd12, Abhd4, Abhd8, Ablim1, Acaa1a, Acad8,
Acadsb, Acbd4, Acin1, Acly, Aco2, Acot7, Acox3, Actl6a, Actn3, Actr10, Acvr1, Adam17, Adar, Add1, Add3, Adgre5, Adgrv1, Adipor1, Adk, Adm, Adnp, Agap3, Ago2, Agpat3, Ahctf1,
Aifm1, Aipl1, Akap11, Akr1b10, Akr1e1, Aktip, Aldh6a1, Alg11, Alg12, Alg2, Alkbh6, Alkbh7, Alpl, Amacr, Ambra1, Amer2, Anapc10, Anapc15, Anapc16, Anapc5, Angel1, Angel2, Ank2, Ankhd1, Ankrd13c,
Ankrd16, Ankrd24, Ankrd33, Ankrd33b, Ankrd37, Ankrd40, Ano2, Anp32a, Anp32e, Ap1ar, Ap1g1, Ap2b1, Ap2m1, Ap3m1, Ap3s1, Ap4e1, Apaf1, Apbb1, Apbb2, Aph1a, Aqp1, Araf, Arfgap2, Arhgap11a, Arhgap24,
Arhgap26, Arhgap28, Arhgap35, Arhgap39, Arhgef10l, Arhgef2, Arhgef33, Arid1a, Arid1b, Arid4a, Arid4b, Arih1, Arl3, Arl6, Arl6ip5, Arl6ip6, Arnt, Arr3, Arrdc2, Arrdc3, Arrdc4, Asb15, Asb3, Asb7, Ascc1,
Asph, Atf3, Atf4, Atf6, Atf7ip, Atg12, Atg13, Atg14, Atg16l2, Atg4c, Atg4d, Atp2a2, Atp2c1, Atp5if1, Atp5mc1, Atp5mc2, Atp5mj, Atp5pf, Atp5po, Atp6v0d1, Atp6v1a, Atp6v1d, Atp6v1f, Atp9b, Atpaf2,
Atraid, AU041133, Azin1, B4galt1, B9d1, Babam2, Bace1, Bag1, Bag5, Bahcc1, Bambi, Banp, Baz1b, Bbs4, Bbs5, Bbs7, Bbs9, BC024978, BC025920, BC034090, Bcar3, Bcas2, Bcl10, Bcl2l11, Bcs1l,
Bdh1, Bdh2, Bet1, Blm, Bmal1, Bmf, Bmpr1a, Bnip2, Bod1, Bod1l, Bpgm, Brd10, Brix1, Brms1l, Brpf1, Btbd10, Btbd8, Btg1, Bub1b, Bud13, C2cd2l, Cabp5, Cacna2d4, Cacnb2, Cactin,
Calcoco1, Calm1, Calm2, Calm3, Calr3, Camk1g, Camk2b, Camk2n1, Camkmt, Caml, Camsap1, Camta1, Cand1, Canx, Capns1, Caprin1, Card19, Carm1, Casp9, Cbll1, Cbr4, Cbx1, Ccar2, Ccdc107, Ccdc126,
Ccdc157, Ccdc159, Ccdc163, Ccdc171, Ccdc186, Ccdc191, Ccdc24, Ccdc32, Ccdc51, Ccdc59, Ccdc63, Ccdc86, Ccdc9, Ccdc90b, Ccdc97, Ccn4, Ccndbp1, Ccng2, Ccnj, Ccnl1, Ccnl2, Ccnt1, Cct3, Cct4, Cdc123,
Cdc42ep2, Cdc50a, Cdca3, Cdca5, Cdhr1, Cdipt, Cdiptos, Cdk1, Cdk19, Cdk20, Cds1, Cdv3, Celf3, Celf6, Cenpa, Cenpl, Cenpo, Cenpu, Cep120, Cep128, Cep131, Cep170, Cep290, Cep57, Cep57l1,
Cep85, Cerkl, Cfap20, Cfap210, Cfap263, Cfap298, Cfap36, Cggbp1, Chaf1a, Chchd2, Chchd3, Chchd5, Chd6, Chd7, Chek2, Chkb, Chmp5, Chrac1, Chst12, Chst3, Chsy1, Chtf18, Chtop, Ciao2a, Cic,
Cipc, Cirbp, Cisd1, Cited2, Ciz1, Clasp1, Clba1, Clcn3, Cldn34c1, Cln3, Cln5, Cln8, Clns1a, Clptm1, Clptm1l, Cmc2, Cmtr1, Cmya5, Cnga1, Cnga3, Cngb1, Cngb3, Cnih4, Cnot1, Cnot12,
Cnot6, Cnrip1, Cntln, Cntrob, Coa8, Cog8, Colgalt1, Commd1, Commd1b, Comtd1, Cops2, Cops4, Cops7b, Cops9, Copz1, Coq10b, Coq8a, Cox16, Cox18, Cox7a2l, Cox7c, Coxfa4, Cpd, Cpeb3, Cplx4,
Cracd, Crb1, Crebl2, Creld2, Crim1, Cript, Crlf2, Crlf3, Crocc, Crx, Crxos, Cs, Csde1, Csgalnact2, Csnk1g1, Csnk1g2, Cspg5, Cstf3, Ctbp1, Ctbp2, Ctdp1, Ctdspl2, Ctnnb1, Ctnnd1, Cttnbp2nl,
Ctu1, Cul5, Cul9, Cwc25, Cyb561d2, Cyb5d1, Cyb5d2, Cyth2, D5Ertd579e, Dact3, Dad1, Dars2, Dazap1, Dbp, Dcaf1, Dcaf11, Dcaf12, Dcaf17, Dcaf6, Dcakd, Dcdc2a, Dclk1, Dcp1a, Dcp2, Dcph1,
Dct, Dctn1, Dctn5, Dctn6, Dcun1d3, Ddb1, Ddb2, Ddhd1, Ddias, Ddit4, Ddrgk1, Ddx10, Ddx19a, Ddx24, Ddx39a, Ddx41, Ddx47, Dedd, Dennd4a, Dguok, Dhfr, Dhrs3, Dhrs7b, Dhx16, Dhx32,
Dhx38, Dhx8, Dicer1, Dido1, Dld, Dmd, Dnaaf5, Dnai1, Dnajb12, Dnajb5, Dnajc14, Dnajc16, Dnajc17, Dnajc4, Dnal4, Dnm2, Dnpep, Dohh, Dpf3, Dph1, Dpp9, Dpysl4, Dr1, Drc2, Drc4,
Drosha, Dtl, Dus1l, Dusp13, Dusp7, Dut, Dynll1, Dzank1, E2f3, E4f1, Eapp, Echs1, Eef1a1, Eef1akmt2, Eef1g, Eefsec, Egflam, Egln1, Egln2, Ehbp1, Ehd4, Eif2b4, Eif2s1, Eif3c, Eif3e,
Eif3f, Eif3k, Eif4a1, Eif5, Eif5b, Elac1, Elac2, Elmod2, Elp4, Emc7, Eml2, Eml3, Enkd1, Ensa, Entpd1, Eny2, Ep400, Epb41l2, Ephb3, Epm2aip1, Erh, Eri3, Erich1, Esf1, Esrrg,
Etfb, Etnk1, Etv5, Evi5l, Exoc4, Exosc4, Eya3, Ezh2, Fabp12, Fahd1, Faim, Fam110a, Fam149a, Fam161a, Fam169a, Fam199x, Fam216a, Fam219a, Fam229b, Fam3c, Fam53b, Fam72a, Fam76a, Fam76b, Farsa,
Fbh1, Fbrsl1, Fbxl12, Fbxl19, Fbxl5, Fbxl9, Fbxo10, Fbxo27, Fbxo28, Fbxo38, Fbxo46, Fbxo48, Fbxo9, Fdxacb1, Fem1b, Fgd4, Fgd6, Fggy, Fhip1b, Fiz1, Fkbp3, Flad1, Fmn1, Fn1, Fnbp4,
Fndc3b, Fntb, Foxred1, Fpgs, Frmd5, Frmpd1, Fry, Fsbp, Fscn1, Fscn2, Fut10, Fyco1, Fzd4, G3bp1, G3bp2, Gabarapl2, Gabpa, Gabpb2, Gadd45a, Galk2, Galnt7, Gamt, Ganc, Gapdh, Gart,
Gas7, Gatad2a, Gatb, Gba1, Gbf1, Gcc1, Gckr, Gdi2, Gdpd5, Gemin2, Gen1, Get4, Gfm2, Ggnbp2, Ggps1, Gid4, Gid8, Gigyf2, Gins1, Gins3, Git2, Gjd2, Gla, Glb1l2, Glrx5,
Gltp, Glyr1, Gm10699, Gm20422, Gm20458, Gm21974, Gm26920, Gm26938, Gm28043, Gm29427, Gm42791, Gm4792, Gm5113, Gm7008, Gm9918, Gna12, Gnat1, Gnat2, Gnb1, Gnb2, Gnb3, Gngt1, Golgb1, Golim4, Gopc,
Gorasp2, Gosr1, Got1, Got2, Gpalpp1, Gpam, Gpbp1, Gphr, Gpm6b, Gpn3, Gpr108, Gpr180, Gpsm1, Gpx4, Grcc10, Gripap1, Grk1, Grk4, Gsk3a, Gss, Gtf2e1, Gtf2ird1, Gtpbp1, Gtpbp2, Guca1a,
Guca1b, Gucd1, Gucy2e, Gucy2f, Guk1, Gys1, Gzf1, Gzmm, H2ac11, H2ac13, H2ac22, H2ac23, H2ac4, H2ac6, H2ac7, H2ac8, H2ax, H2bc4, H2bc9, H3-3a, H3c2, H4c1, Hacd3, Hadha, Hadhb,
Hagh, Harbi1, Hars1, Hars2, Haus6, Hax1, Hbp1, Hcn1, Hdac4, Hdac5, Hdac9, Hddc3, Hdgfl2, Heatr1, Hells, Hepacam2, Herc3, Herc4, Hexim1, Hexim2, Hgh1, Hif1an, Hikeshi, Hirip3, Hist1h2ap,
Hk1, Hmg20b, Hmgb2, Hmgcs1, Hmgxb3, Hnrnpc, Hnrnph1, Hnrnph2, Hnrnpl, Hnrnpul1, Homer3, Hook2, Hpf1, Hps3, Hr, Hras, Hsbp1, Hscb, Hsd17b12, Hsp90b1, Hspa13, Hspa14, Hspa8, Hspa9, Hspb6,
Hspbp1, Hsph1, Hyls1, Hypk, Idh1, Ier2, Ifngr1, Ifrd1, Ifrd2, Ift27, Iftap, Igbp1, Igsf21, Ikbip, Ikzf5, Immp1l, Imp4, Impg1, Impg2, Incenp, Ing2, Inka2, Ino80c, Ino80e, Inpp5a,
Inpp5k, Inppl1, Insr, Ints1, Ints10, Ints2, Ints4, Ints6, Ints7, Ip6k2, Ip6k3, Iqcg, Irgq, Isca2, Isg20l2, Isoc2b, Isy1, Itprid2, Ivd, Jam2, Jmjd1c, Jpt1, Jun, Kat6a, Kat6b,
Kat7, Kat8, Katna1, Katnal1, Katnal2, Katnb1, Katnip, Kazald1, Kbtbd3, Kbtbd8, Kcnab2, Kcnb1, Kcne2, Kcnh6, Kcnj14, Kcnv2, Kctd5, Kctd7, Kdm1b, Kdm2b, Kdm3a, Kdm4b, Kdm4c, Kdm8, Khsrp,
Kiaa0895, Kif17, Kif9, Kifap3, Klhdc10, Klhdc2, Klhdc3, Klhdc8b, Klhl11, Klhl18, Klhl20, Klhl28, Kmt2a, Kmt5c, Knstrn, Kpna2, Krr1, Krt73, Kyat1, L3mbtl2, Lactb, Lactb2, Lactbl1, Lamtor1, Lancl2,
Large1, Lars1, Lbhd1, Lca5, Leng8, Leprot, Lgmn, Lgr6, Lias, Lima1, Lims1, Lin52, Lins1, Lix1l, Llgl2, Lman1, Lmbr1l, Lmln, Lnx2, Lonrf1, Lrba, Lrif1, Lrig1, Lrit1, Lrit2,
Lrit3, Lrp12, Lrp2bp, Lrrc1, Lrrc27, Lrrc40, Lrrc56, Lsg1, Lsm4, Lsm5, Lta4h, Ltn1, Luc7l, Lyar, Macf1, Maco1, Macrod2, Mad2l1, Mad2l1bp, Madd, Mafg, Mageb3, Magoh, Mak, Mamdc4,
Mamstr, Man1b1, Man2c1, Map1b, Map2, Map3k12, Map3k14, Map3k3, Map4, Map4k1, Map4k3, Mapk8, Mapkapk2, Marchf1, Mark2, Maskbp3, Mast2, Mast3, Matcap1, Matr3, Mbd3, Mbnl2, Mboat7, Mcc, Mccc1,
Mcf2l, Mcfd2, Mcm2, Mcm3, Mcm4, Mcrs1, Mcts2, Mdh2, Me2, Mea1, Mecr, Med16, Med17, Med19, Med24, Med25, Med29, Med6, Mef2c, Megf6, Megf8, Meis1, Meis2, Men1, Mepce,
Mest, Metap2, Mettl17, Mettl25, Mettl25b, Mettl8, Mex3c, Mfap1a, Mfap1b, Mff, Mgat1, Mib2, Micos10, Micos13, Mid1, Mier1, Miga2, Mindy4, Miox, Mkks, Mknk1, Mlf2, Mlh1, Mmachc, Mmadhc,
Mmd, Mmel1, Mmut, Mns1, Mnt, Mob1b, Mob4, Mon1b, Morc3, Morf4l2, Mospd3, Mpc2, Mpdu1, Mphosph6, Mphosph8, Mpp4, Mpp7, Mpv17l2, Mreg, Mrnip, Mro, Mrpl11, Mrpl28, Mrpl36, Mrpl48,
Mrpl51, Mrpl55, Mrps10, Mrps14, Mrps17, Mrps28, Msh3, Msi1, Msrb1, Mtarc2, Mtdh, Mterf2, Mtf2, Mtfr1l, Mtmr10, Mtmr6, Mtus1, Muc2, Mvb12a, Mvd, Mxd4, Mybphl, Myo6, Myo9a, Myocd,
Myrip, Mzt2, N4bp2l2, Naa38, Naa50, Naaa, Nabp1, Nadk2, Naif1, Nampt, Nap1l4, Napb, Napg, Narf, Nat10, Nav3, Nbea, Nbeal1, Nbeal2, Ncapd2, Ncoa4, Ndrg3, Ndufa12, Ndufa5, Ndufaf3,
Ndufaf4, Ndufaf5, Ndufc2, Ndufs2, Ndufs6, Ndufs8, Nectin2, Nek2, Nek9, Nfatc2ip, Nfkb1, Nfkbib, Nfkbiz, Nfx1, Ngdn, Ngef, Nhlrc1, Nhlrc3, Nhp2, Nicn1, Nifk, Nip7, Nlk, Nln, Nmbr,
Nme1, Noct, Nol6, Nolc1, Nono, Nop14, Nop53, Npc1, Npc2, Nphp4, Nphs1, Nprl2, Nr1d2, Nr2e3, Nrde2, Nrl, Nsa2, Nsrp1, Nsun4, Nsun5, Nt5c3, Ntng2, Nucb2, Nucleolin, Nudt13,
Nudt21, Nudt5, Nufip1, Nufip2, Nup107, Nup133, Nup214, Nup50, Nup58, Nup85, Nup93, Nutf2, Nvl, Nxnl1, Nxnl2, Nxt1, Ocrl, Odad3, Oga, Ogdh, Ogfod1, Ogt, Opn1sw, Opn3, Ormdl2,
Os9, Osbp, Osbp2, Osbpl2, Oser1, Osgep, Ostc, Otub1, Otub2, Otud4, Otud5, Otud6b, Oxr1, P3h1, Pa2g4, Pabpc1l, Pabpc4, Pabpn1, Pacrg, Pacrgl, Pacsin2, Paf1, Pafah2, Pagr1a, Pagr1b,
Pak4, Palb2, Pan2, Parp2, Pate2, Paxbp1, Paxx, Pcare, Pcbp3, Pcbp4, Pcca, Pcdhac2, Pcf11, Pcgf1, Pcif1, Pcm1, Pcmtd2, Pcna, Pcx, Pdc, Pdcd10, Pde4b, Pde4dip, Pde6a, Pde6b,
Pde6c, Pde6d, Pde6g, Pde6h, Pdia4, Pdk3, Pdzd2, Pdzph1, Pemt, Per1, Pex1, Pex12, Pex3, Pex5l, Pfkfb1, Pfkfb2, Pfkfb4, Phb1, Phf12, Phf14, Phf19, Phf5a, Phospho2, Phpt1, Phyhd1,
Pi4kb, Pias3, Pigc, Pigf, Pigu, Pin1, Pip5k1a, Pitpnm3, Pknox1, Pla2g5, Pla2r1, Plch1, Plch2, Plekha6, Plekhb1, Plekhb2, Plekhh3, Plekhm3, Plgrkt, Plk3, Plk5, Plod3, Pls1, Pnisr, Pnn,
Pnpla3, Pnpo, Poc1a, Poc5, Podxl, Pofut1, Poldip3, Polr1d, Polr1f, Polr1g, Polr2e, Polr2j, Polr3a, Polr3b, Polr3f, Polr3k, Pomgnt1, Pop5, Pop7, Por, Pot1a, Pou2f1, Ppa2, Ppan, Ppef2,
Ppip5k1, Ppm1n, Ppp1r13l, Ppp1r35, Ppp1r37, Ppp1r42, Ppp1r9a, Ppp2ca, Ppp2r1a, Ppp3ca, Pprc1, Prcc, Prcd, Prcp, Prdm10, Prdm4, Prdm8, Preb, Prepl, Prex1, Prkab2, Prkar1b, Prkcsh, Prkdc, Prkn,
Prmt5, Prom1, Prorsd1, Proser1, Proser3, Prpf40a, Prpf8, Prph2, Prr14, Prss33, Prtg, Prxl2b, Psen1, Psma1, Psmc6, Psmd1, Psmd5, Psmd6, Psmd9, Psme3ip1, Psmf1, Psmg3, Psph, Pten, Ptges2,
Ptgr2, Ptma, Ptp4a3, Ptpn23, Ptpn4, Ptrhd1, Pttg1ip, Pum3, Pwwp2a, Pxn, Pycr3, Pygb, Qrich1, Qsox2, Qtgal, Qtrt2, R3hdm1, Rab18, Rab2b, Rab3a, Rab40c, Rab43, Rab4a, Rabac1, Rabgap1l,
Rabgef1, Rabl3, Rad1, Rad23b, Rad54l, Rae1, Raf1, Ralbp1, Ramp3, Ranbp3, Rangap1, Rangrf, Rapgef1, Rapgef6, Rasgrf2, Rax, Rbbp6, Rbck1, Rbks, Rbm15, Rbm17, Rbm22, Rbm25, Rbm26, Rbm39,
Rbm42, Rbm45, Rbm48, Rbm6, Rbm8a, Rbp3, Rbpj, Rcan1, Rchy1, Rcvrn, Rd3, Rdh1, Rdh11, Rdh12, Rdh13, Rdh16f1, Rdh8, Recql5, Retreg3, Rev3l, Rfx1, Rgmb, Rgs20, Rho, Rhoa,
Rhobtb1, Rhpn2, Ribc1, Ric8b, Rictor, Riiad1, Ripk2, Rmdn3, Rmnd1, Rnd2, Rnf122, Rnf123, Rnf207, Rnf7, Rnf8, Rnft2, Rogdi, Rom1, Rorb, Rp1, Rp1l1, Rpf1, Rpgrip1, Rpia, Rpl10,
Rpl11, Rpl13a, Rpl18, Rpl18a, Rpl22, Rpl23a, Rpl24, Rpl30, Rpl31, Rpl32, Rpl35a, Rpl36, Rpl37, Rpl38, Rpl39, Rpl41, Rpl9, Rplp1, Rplp2, Rps11, Rps12, Rps19, Rps2, Rps24, Rps27a,
Rps5, Rps7, Rps9, Rpusd1, Rras, Rrs1, Rs1, Rspry1, Rsrp1, Rtbdn, Rtn4, Rufy3, Rusc2, Ruvbl2, Rxylt1, Sac3d1, Sag, Samd11, Samd7, Sap30bp, Sar1a, Sarm1, Sarnp, Scaf1, Scamp3,
Scarb1, Scp2, Scrib, Scrn2, Sdccag8, Sde2, Sdhaf4, Sdhd, Sec22a, Sec22c, Sec61b, Secisbp2l, Senp2, Senp8, Serbp1, Sergef, Serhl, Serinc4, Serpini1, Sesn1, Setd1a, Sf3a3, Sf3b6, Sfpq, Sfxn2,
Sgk1, Sh2d1a, Sh2d5, Sh3bgrl2, Shroom3, Sik2, Sil1, Sin3a, Sirt4, Siva1, Slc12a5, Slc12a6, Slc16a1, Slc18a1, Slc1a2, Slc1a7, Slc20a1, Slc22a29, Slc22a30, Slc24a1, Slc25a12, Slc25a19, Slc25a22, Slc25a25, Slc25a39,
Slc25a44, Slc25a46, Slc29a2, Slc30a6, Slc33a1, Slc35b1, Slc35e1, Slc35e3, Slc38a3, Slc38a9, Slc39a9, Slc3a2, Slc46a3, Slc5a6, Slco4a1, Slx4ip, Smarcd1, Smc1a, Smc6, Smchd1, Smcr8, Smg1, Smim11, Smim26, Smpd1,
Smu1, Snap23, Snap91, Snapc2, Snapc3, Snapc5, Snph, Snrnp200, Snrpa, Snrpd3, Snx1, Snx10, Snx11, Snx15, Snx17, Snx18, Snx21, Snx32, Son, Sorl1, Sp1, Sp2, Spag9, Spata1, Spg7,
Sphk2, Spink10, Spmip8, Spring1, Spsb4, Sptlc2, Spty2d1, Srgap2, Srl, Srpra, Srrm3, Srsf11, Srsf7, Srsf9, Ss18l2, Ssbp1, Ssbp2, Ssr1, Ssrp1, Stam, Stard10, Stat3, Stil, Stip1, Stk11ip,
Stk32c, Stk35, Stk40, Stom, Stoml1, Stoml2, Strip1, Stx3, Stxbp2, Stxbp5l, Styxl1, Sugp2, Sumf1, Supt5, Surf6, Susd3, Svil, Svip, Syne1, Syne3, Syngr4, Synm, Sys1, Syt1, Taar7e,
Tab1, Taf10, Taf5, Taf6l, Tars1, Tasp1, Tbc1d13, Tbc1d14, Tbc1d23, Tbc1d32, Tbp, Tcea1, Tcerg1, Tcta, Tctn3, Tdrkh, Terf1, Tfb1m, Tfg, Thada, Thap11, Thap2, Thap4, Them4, Thop1,
Thrb, Thyn1, Tial1, Ticam1, Tigd2, Timm13, Timm21, Timm44, Timm8b, Tlcd2, Tle4, Tm9sf4, Tma7, Tmbim1, Tmbim6, Tmcc1, Tmcc2, Tmcc3, Tmed1, Tmed2, Tmed7, Tmem11, Tmem143, Tmem161a, Tmem167,
Tmem167b, Tmem179b, Tmem208, Tmem218, Tmem41b, Tmem65, Tmem87a, Tmem9, Tmsb4x, Tmtc3, Tmub2, Tmx2, Tnfaip8, Tnip2, Tnpo2, Tnrc6b, Tob1, Tob2, Togaram1, Tomm20, Tomm7, Top2b, Top3a, Tox4, Tpd52,
Tpmt, Tpra1, Tprg1l, Tra2b, Traf2, Traf3ip3, Traf7, Traj13, Trappc1, Trappc12, Trappc2b, Trappc8, Trappc9, Trim2, Trim3, Trip4, Trir, Trp53, Trp53inp2, Tsacc, Tsen34, Tsg101, Tspan17, Tspan3, Tspan31,
Ttc1, Ttc14, Ttc21b, Ttc32, Ttc33, Ttc39b, Ttc39d, Ttc41, Ttc8, Ttyh1, Ttyh3, Tubb4b, Tube1, Tubg1, Tubgcp5, Tufm, Twf1, Twsg1, Txndc11, Txndc9, Txnl4b, Tyms, Tysnd1, Tyw2, U2af2,
U2surp, Uba52, Ubap1, Ubap1l, Ubb, Ubc, Ube2d3, Ube2i, Ube2j1, Ube2j2, Ube2m, Ube2s, Ube3a, Ubl5, Ubn1, Ubxn4, Ubxn6, Uckl1, Ufl1, Ugdh, Ulk1, Unc119, Upf1, Uqcc4, Uqcrq,
Urm1, Ush2a, Usp12, Usp34, Usp36, Usp46, Usp48, Usp5, Uspl1, Utp25, Utp6, Uvrag, Uxs1, Vamp4, Vbp1, Vcl, Vcp, Vezt, Virma, Vkorc1, Vma22, Vmn1r4, Vps11, Vps18, Vps28,
Vps33b, Vps35, Vps50, Vta1, Vtn, Wasf3, Wasl, Wbp1, Wdfy3, Wdr17, Wdr18, Wdr19, Wdr31, Wdr41, Wdr6, Wdr75, Wdr76, Wfs1, Whrn, Wipi1, Wrap53, Wtap, Wwc2, Wwox, Xpo1,
Xrcc4, Xtbd1, Xxylt1, Ybx3, Yif1a, Yipf5, Ypel5, Yrdc, Ythdc1, Zbed6, Zbtb11, Zbtb18, Zbtb20, Zbtb37, Zbtb4, Zbtb5, Zbtb6, Zc3h11a, Zc3h13, Zc3h6, Zc3hc1, Zcchc14, Zcwpw1, Zdhhc17, Zdhhc24,
Zfand6, Zfc3h1, Zfp101, Zfp106, Zfp120, Zfp142, Zfp143, Zfp146, Zfp180, Zfp207, Zfp213, Zfp219, Zfp263, Zfp35, Zfp354a, Zfp354b, Zfp354c, Zfp365, Zfp369, Zfp36l2, Zfp386, Zfp41, Zfp428, Zfp444, Zfp446,
Zfp451, Zfp524, Zfp563, Zfp566, Zfp574, Zfp593os, Zfp605, Zfp607b, Zfp62, Zfp622, Zfp623, Zfp661, Zfp689, Zfp708, Zfp729a, Zfp738, Zfp768, Zfp810, Zfp84, Zfp866, Zfp871, Zfp91, Zfp958, Zfp960, Zfpl1,
Zfyve1, Zfyve19, Zfyve28, Zim1, Zkscan14, Zkscan5, Zmat4, Zmym4, Zmynd8, Znhit1, Znhit3, Zranb2, Zranb3, Zswim8, Zzef1, Zzz3
